astrocytoma
Homo sapiens, Harmonizome dataset PhosphoSitePlus Phosphosite-Disease Associations

A glial tumor of the brain or spinal cord showing astrocytic differentiation. It includes the following clinicopathological entities: pilocytic astrocytoma, diffuse astrocytoma, anaplastic astrocytoma, pleomorphic xanthoastrocytoma, subependymal giant cell astrocytoma, and glioblastoma.. Neoplasms of the brain and spinal cord derived from glial cells which vary from histologically benign forms to highly anaplastic and malignant tumors. Fibrillary astrocytomas are the most common type and may be classified in order of increasing malignancy (grades I through IV). In the first two decades of life, astrocytomas tend to originate in the cerebellar hemispheres; in adults, they most frequently arise in the cerebrum and frequently undergo malignant transformation (MeSH).|Neoplasms of the brain and spinal cord derived from glial cells which vary from histologically benign forms to highly anaplastic and malignant tumors. Fibrillary astrocytomas are the most common type and may be classified in order of increasing malignancy (grades I through IV). In the first two decades of life, astrocytomas tend to originate in the cerebellar hemispheres; in adults, they most frequently arise in the cerebrum and frequently undergo malignant transformation. (From Devita et al., Cancer: Principles and Practice of Oncology, 5th ed, pp2013-7; Holland et al., Cancer Medicine, 3d ed, p1082) (Experimental Factor Ontology, EFO_0000272)

Set type: disease
Association: protein-disease associations where mutation of phosphosite on protein is implicated in disease
Measurement: association by literature curation

Genes (1):
AQP4
